Conus miles: curated Gene Ontology annotations
Source: UniProt-GOA
Evidence codes: EXP inferred from experiment

extracellular region (cellular component, GO:0005576)
- P0CE31 (Alpha-conotoxin-like Mi20.2): located in, EXP PMID:19275168
- C4PWC4 (Alpha-conotoxin-like Mi20.1): located in, EXP PMID:19275168
- A0A0E3SVE7 (Conotoxin phi-MiXXVIIA): located in, EXP PMID:28984021
